abnormal long bone diaphysis morphology
Mus musculus, Mouse Genome Informatics, Mammalian Phenotype annotations of single-gene genotypes

any structural anomaly of the main or mid section (shaft) of a long bone

Identifier: MP:0004214
Synonyms: abnormal long bone shaft morphology
Parent terms: is a abnormal long bone morphology

Genes whose perturbation gives this phenotype (24):
- Alk (anaplastic lymphoma kinase): Alk<tm2.1Ics>/Alk<tm2.1Ics> PMID:24811761
- Ano5 (anoctamin 5): Ano5<em1Huyi>/Ano5<em1Huyi> PMID:30712070
- Bgn (biglycan): Bgn<tm1Mfy>/Y PMID:9731537
- Cbfb (core binding factor beta): Cbfb<tm2.1Spe>/Cbfb<tm2.1Spe> PMID:16940420; Cbfb<tm1Spe>/Cbfb<tm2.1Spe> PMID:16940420
- Col11a1 (collagen, type XI, alpha 1): Col11a1<cho>/Col11a1<cho> PMID:4100752
- Ctsk (cathepsin K): Ctsk<tm1Psa>/Ctsk<tm1Psa> PMID:9811821; Ctsk<tm1Mbs>/Ctsk<tm1Mbs> PMID:16753017
- Fgfr3 (fibroblast growth factor receptor 3): Fgfr3<tm4.1Cxd>/Fgfr3<+> PMID:10861287; Fgfr3<tm1.1(FGFR3*)Ytc>/Fgfr3<tm1.1(FGFR3*)Ytc> PMID:28230213; Fgfr3<tm1.1(FGFR3*)Ytc>/Fgfr3<+> PMID:28230213
- Fos (Fos proto-oncogene, AP-1 transcription factor subunit): Fos<tm1Pa>/Fos<tm1Pa> PMID:1423615
- Gnptab (N-acetylglucosamine-1-phosphate transferase, alpha and beta subunits): Gnptab<tm1Kkol>/Gnptab<tm1Kkol> PMID:24127423
- Gpc6 (glypican 6): Gpc6<tm1Lex>/Gpc6<tm1Lex> PMID:28696225
- Gsn (gelsolin): Gsn<tm1Djk>/Gsn<tm1Djk> PMID:10684249
- Ids (iduronate 2-sulfatase): Ids<tm1Muen>/Y PMID:17876721
- Idua (iduronidase, alpha-L): Idua<tm1Clk>/Idua<tm1Clk> PMID:9660052
- Ifitm5 (interferon induced transmembrane protein 5): Ifitm5<em1Pmof>/Ifitm5<+> PMID:29174564
- Il6st (interleukin 6 signal transducer): Il6st<tm1Kish>/Il6st<tm1Kish> PMID:14617570
- Itln1 (intelectin 1 (galactofuranose binding)): Itln1<em1Cya>/Itln1<em1Cya> PMID:29619269
- Lrp5 (low density lipoprotein receptor-related protein 5): Lrp5<Gt(OST164883)Lex>/Lrp5<Gt(OST164883)Lex> PMID:17147489
- Prkar1a (protein kinase, cAMP dependent regulatory, type I, alpha): Prkar1a<tm1.1Geno>/Prkar1a<+> PMID:27589370
- Ptpn9 (protein tyrosine phosphatase, non-receptor type 9): Ptpn9<tm1Dny>/Ptpn9<tm1Dny> PMID:16330817
- Sfrp2 (secreted frizzled-related protein 2): Sfrp2<tm1.1Brle>/Sfrp2<tm1.1Brle> PMID:18446812
- Src (src proto-oncogene, non-receptor tyrosine kinase): Src<tm1Sor>/Src<tm1Sor> PMID:1997203
- Thra (thyroid hormone receptor alpha): Thra<tm1Syc>/Thra<+> PMID:24914936
- Tmem53 (transmembrane protein 53): Tmem53<em1Ikeg>/Tmem53<em1Ikeg> PMID:33824347
- Trpv5 (transient receptor potential cation channel, subfamily V, member 5): Trpv5<tm1Bind>/Trpv5<tm1Bind> PMID:14679186
